Organism: Homo sapiens
Source: Enrichr library PFOCR Pathways 2023
Set type: genes read from a pathway figure of a published paper
Resource: https://pfocr.wikipathways.org/

Genes (19):
- MTR (5-methyltetrahydrofolate-homocysteine methyltransferase)
- AHCY (adenosylhomocysteinase)
- TMLHE (trimethyllysine hydroxylase, epsilon)
- PNP (purine nucleoside phosphorylase)
- PNP2
- AASS (aminoadipate-semialdehyde synthase)
- GNPNAT1 (glucosamine-phosphate N-acetyltransferase 1)
- NAGK (N-acetylglucosamine kinase)
- ALDH7A1 (aldehyde dehydrogenase 7 family member A1)
- NAMPT (nicotinamide phosphoribosyltransferase)
- AASDH (aminoadipate-semialdehyde dehydrogenase)
- PGM3 (phosphoglucomutase 3)
- CHDH (choline dehydrogenase)
- MET (MET proto-oncogene, receptor tyrosine kinase)
- OGT (O-linked N-acetylglucosamine (GlcNAc) transferase)
- SARDH (sarcosine dehydrogenase)
- GNMT (glycine N-methyltransferase)
- CBS (cystathionine beta-synthase)
- HK2 (hexokinase 2)

Gene set: PMC4762514 F4
Study: PMC4762514
